# DMS454

Organism: Homo sapiens
Source: Harmonizome dataset CCLE Cell Line Gene Mutation Profiles
Set type: cell line
Association: gene-cell line associations by mutation of gene in cell line
Measurement: gene mutation by hybrid capture sequencing

disease: carcinoma, small cell (Cell Line Ontology, CLO_0002798)

Genes (126):
ROBO2, NOTCH2, NCOA1, PI4K2A, TRPM6, CSMD3, ATR, STK31, WNK1, ELF4, MTOR, ANKK1, PTPRC, NIPBL, KMT2C, NFIA, TRPS1, CIT, RECQL4, DAB1, EPHA2, GRIA3, TTK, ADGRB3, WRN,
ATP11A, FLT3, DGKB, SMG1, GUCY2C, EPHA6, TGFBR2, FN1, ATRX, TTN, SIK3, KALRN, NR1H2, GLYATL2, PI4KB, TRIM33, TSHR, NCAM1, AAK1, RAD50, TXK, AKAP12, TAOK1, POU5F1B, DNAH8,
MCF2, DST, CUBN, NFKB1, NTRK2, CNTN6, ADAM18, LRP1B, HIF1A, CREB3L2, PAX3, NPAP1, MAP3K1, RSKR, ADAM28, ILK, NPR1, IRAK2, TLK1, CAMKK2, DBF4, ERN1, SP1, DLC1, HEPH,
PLCG1, RIMS2, PGGT1B, TRIP11, MYH1, TENM1, CEP43, DDR2, KLK7, UNC79, ASH2L, CDH11, DYRK2, CHIC2, KAT6A, CDK11B, MAP3K14, FMN2, TWF1, DAPK1, VEGFC, TP53, FLI1, CACNB2, CDKL3,
PGR, CLTCL1, EPHB6, TTBK1, HOXA13, ZAP70, HNF1A, BCL6, KTN1, DACH1, TRRAP, AURKC, PIK3C2G, TMEM123, PRKDC, PRKAR1B, NLRP3, PARP9, ADAMTS18, NAV3, RPS6KA2, MAP3K4, TET2, MAML3, ADGRG4,
NPM1
